bHLH transcription factor binding (GO:0043425)
Homo sapiens, miEAA, GO Annotations indirect mature

microRNAs (444):
hsa-let-7a-2-3p, hsa-let-7a-5p, hsa-let-7b-5p, hsa-let-7c-3p, hsa-let-7c-5p, hsa-let-7d-5p, hsa-let-7e-5p, hsa-let-7f-5p, hsa-let-7g-3p, hsa-let-7g-5p, hsa-let-7i-5p, hsa-miR-1-3p, hsa-miR-106b-5p, hsa-miR-10a-5p, hsa-miR-10b-5p, hsa-miR-1185-5p, hsa-miR-1193, hsa-miR-1200, hsa-miR-1207-5p, hsa-miR-122-5p, hsa-miR-1224-3p, hsa-miR-1234-3p, hsa-miR-1236-3p, hsa-miR-124-3p, hsa-miR-1245a,
hsa-miR-1248, hsa-miR-125a-5p, hsa-miR-126-3p, hsa-miR-1262, hsa-miR-1271-3p, hsa-miR-1277-5p, hsa-miR-128-3p, hsa-miR-129-5p, hsa-miR-1294, hsa-miR-1295b-5p, hsa-miR-130b-3p, hsa-miR-130b-5p, hsa-miR-132-3p, hsa-miR-133a-3p, hsa-miR-133b, hsa-miR-1343-5p, hsa-miR-137-3p, hsa-miR-138-5p, hsa-miR-139-5p, hsa-miR-141-5p, hsa-miR-142-5p, hsa-miR-143-3p, hsa-miR-143-5p, hsa-miR-145-3p, hsa-miR-145-5p,
hsa-miR-1470, hsa-miR-147a, hsa-miR-148a-3p, hsa-miR-149-5p, hsa-miR-150-5p, hsa-miR-151a-3p, hsa-miR-155-3p, hsa-miR-155-5p, hsa-miR-15a-3p, hsa-miR-15a-5p, hsa-miR-15b-5p, hsa-miR-16-1-3p, hsa-miR-16-5p, hsa-miR-17-5p, hsa-miR-181a-5p, hsa-miR-181b-5p, hsa-miR-181c-5p, hsa-miR-186-3p, hsa-miR-186-5p, hsa-miR-18a-3p, hsa-miR-18a-5p, hsa-miR-190a-3p, hsa-miR-1912-3p, hsa-miR-1914-3p, hsa-miR-1914-5p,
hsa-miR-1915-3p, hsa-miR-192-5p, hsa-miR-193b-3p, hsa-miR-195-5p, hsa-miR-196a-5p, hsa-miR-199a-5p, hsa-miR-199b-5p, hsa-miR-19b-3p, hsa-miR-200a-3p, hsa-miR-200b-3p, hsa-miR-200c-3p, hsa-miR-202-3p, hsa-miR-204-3p, hsa-miR-204-5p, hsa-miR-206, hsa-miR-21-5p, hsa-miR-210-3p, hsa-miR-211-3p, hsa-miR-211-5p, hsa-miR-2110, hsa-miR-2113, hsa-miR-2115-3p, hsa-miR-214-3p, hsa-miR-215-5p, hsa-miR-216a-3p,
hsa-miR-216a-5p, hsa-miR-216b-3p, hsa-miR-217-5p, hsa-miR-218-5p, hsa-miR-22-3p, hsa-miR-221-3p, hsa-miR-223-3p, hsa-miR-223-5p, hsa-miR-2355-5p, hsa-miR-2392, hsa-miR-23a-3p, hsa-miR-23b-3p, hsa-miR-23b-5p, hsa-miR-24-3p, hsa-miR-2467-3p, hsa-miR-26b-5p, hsa-miR-27a-3p, hsa-miR-27b-3p, hsa-miR-28-3p, hsa-miR-296-3p, hsa-miR-296-5p, hsa-miR-29b-1-5p, hsa-miR-29b-3p, hsa-miR-29c-3p, hsa-miR-300,
hsa-miR-3065-5p, hsa-miR-31-3p, hsa-miR-31-5p, hsa-miR-3127-3p, hsa-miR-3130-5p, hsa-miR-3135b, hsa-miR-3140-5p, hsa-miR-3144-5p, hsa-miR-3150a-3p, hsa-miR-3153, hsa-miR-3173-5p, hsa-miR-3184-5p, hsa-miR-3190-5p, hsa-miR-3191-3p, hsa-miR-32-5p, hsa-miR-320a-3p, hsa-miR-323a-3p, hsa-miR-324-5p, hsa-miR-326, hsa-miR-328-5p, hsa-miR-329-3p, hsa-miR-330-3p, hsa-miR-331-3p, hsa-miR-335-5p, hsa-miR-339-5p,
hsa-miR-33a-3p, hsa-miR-33a-5p, hsa-miR-33b-3p, hsa-miR-33b-5p, hsa-miR-342-3p, hsa-miR-342-5p, hsa-miR-345-3p, hsa-miR-34a-3p, hsa-miR-34a-5p, hsa-miR-34c-3p, hsa-miR-3529-3p, hsa-miR-3605-5p, hsa-miR-3606-3p, hsa-miR-361-3p, hsa-miR-361-5p, hsa-miR-3616-5p, hsa-miR-362-3p, hsa-miR-3620-3p, hsa-miR-3652, hsa-miR-3662, hsa-miR-3678-3p, hsa-miR-3679-5p, hsa-miR-3681-3p, hsa-miR-369-3p, hsa-miR-3692-3p,
hsa-miR-370-3p, hsa-miR-373-3p, hsa-miR-374a-5p, hsa-miR-374b-5p, hsa-miR-375-3p, hsa-miR-378a-5p, hsa-miR-381-3p, hsa-miR-3926, hsa-miR-3927-3p, hsa-miR-3941, hsa-miR-410-3p, hsa-miR-412-3p, hsa-miR-423-5p, hsa-miR-424-5p, hsa-miR-4252, hsa-miR-4257, hsa-miR-4261, hsa-miR-4271, hsa-miR-4276, hsa-miR-4282, hsa-miR-4287, hsa-miR-429, hsa-miR-4290, hsa-miR-4292, hsa-miR-4308,
hsa-miR-4312, hsa-miR-4316, hsa-miR-4421, hsa-miR-4428, hsa-miR-4430, hsa-miR-4438, hsa-miR-4447, hsa-miR-4450, hsa-miR-4458, hsa-miR-4469, hsa-miR-4471, hsa-miR-4472, hsa-miR-4474-5p, hsa-miR-4482-5p, hsa-miR-4493, hsa-miR-449a, hsa-miR-449b-5p, hsa-miR-4500, hsa-miR-4504, hsa-miR-450a-2-3p, hsa-miR-4530, hsa-miR-4533, hsa-miR-454-3p, hsa-miR-4639-3p, hsa-miR-4643,
hsa-miR-4646-5p, hsa-miR-4650-3p, hsa-miR-4651, hsa-miR-4652-3p, hsa-miR-4652-5p, hsa-miR-4655-5p, hsa-miR-4659a-3p, hsa-miR-4659b-3p, hsa-miR-466, hsa-miR-4664-5p, hsa-miR-4667-3p, hsa-miR-4667-5p, hsa-miR-4668-5p, hsa-miR-4672, hsa-miR-4684-5p, hsa-miR-4685-3p, hsa-miR-4686, hsa-miR-4687-3p, hsa-miR-4691-5p, hsa-miR-4700-5p, hsa-miR-4701-3p, hsa-miR-4716-3p, hsa-miR-4721, hsa-miR-4725-3p, hsa-miR-4736,
hsa-miR-4743-3p, hsa-miR-4747-5p, hsa-miR-4749-3p, hsa-miR-4753-3p, hsa-miR-4755-5p, hsa-miR-4763-3p, hsa-miR-4763-5p, hsa-miR-4768-5p, hsa-miR-4775, hsa-miR-4778-3p, hsa-miR-4793-3p, hsa-miR-4795-5p, hsa-miR-483-3p, hsa-miR-484, hsa-miR-491-5p, hsa-miR-492, hsa-miR-493-5p, hsa-miR-497-5p, hsa-miR-4999-3p, hsa-miR-499b-5p, hsa-miR-5003-5p, hsa-miR-5006-3p, hsa-miR-5008-3p, hsa-miR-5010-3p, hsa-miR-5011-5p,
hsa-miR-504-3p, hsa-miR-506-3p, hsa-miR-508-5p, hsa-miR-5088-5p, hsa-miR-513a-3p, hsa-miR-513a-5p, hsa-miR-513c-3p, hsa-miR-5187-3p, hsa-miR-518a-5p, hsa-miR-5190, hsa-miR-5194, hsa-miR-5196-5p, hsa-miR-520c-3p, hsa-miR-520f-5p, hsa-miR-527, hsa-miR-539-5p, hsa-miR-541-3p, hsa-miR-543, hsa-miR-548at-5p, hsa-miR-548c-3p, hsa-miR-548s, hsa-miR-548v, hsa-miR-550a-3-5p, hsa-miR-550a-5p, hsa-miR-552-3p,
hsa-miR-5580-5p, hsa-miR-5582-5p, hsa-miR-5590-5p, hsa-miR-561-3p, hsa-miR-5680, hsa-miR-5692b, hsa-miR-5692c, hsa-miR-5693, hsa-miR-5698, hsa-miR-5699-3p, hsa-miR-573, hsa-miR-574-5p, hsa-miR-580-3p, hsa-miR-590-5p, hsa-miR-593-3p, hsa-miR-603, hsa-miR-605-3p, hsa-miR-608, hsa-miR-6081, hsa-miR-6083, hsa-miR-612, hsa-miR-6124, hsa-miR-6126, hsa-miR-615-3p, hsa-miR-625-5p,
hsa-miR-627-3p, hsa-miR-6499-3p, hsa-miR-6508-5p, hsa-miR-6510-5p, hsa-miR-6512-3p, hsa-miR-6515-3p, hsa-miR-654-5p, hsa-miR-661, hsa-miR-670-3p, hsa-miR-670-5p, hsa-miR-6720-5p, hsa-miR-6732-3p, hsa-miR-6733-5p, hsa-miR-6734-5p, hsa-miR-6735-3p, hsa-miR-6736-5p, hsa-miR-6737-3p, hsa-miR-6737-5p, hsa-miR-6738-5p, hsa-miR-6739-5p, hsa-miR-6742-3p, hsa-miR-6742-5p, hsa-miR-6743-3p, hsa-miR-6747-3p, hsa-miR-6747-5p,
hsa-miR-6749-3p, hsa-miR-6750-5p, hsa-miR-6752-3p, hsa-miR-6752-5p, hsa-miR-6754-3p, hsa-miR-6756-3p, hsa-miR-6756-5p, hsa-miR-6763-5p, hsa-miR-6764-5p, hsa-miR-6766-5p, hsa-miR-6769a-5p, hsa-miR-6769b-5p, hsa-miR-6776-5p, hsa-miR-6779-3p, hsa-miR-6780b-5p, hsa-miR-6784-5p, hsa-miR-6791-5p, hsa-miR-6792-3p, hsa-miR-6793-3p, hsa-miR-6794-3p, hsa-miR-6794-5p, hsa-miR-6795-5p, hsa-miR-6796-3p, hsa-miR-6799-3p, hsa-miR-6802-3p,
hsa-miR-6803-5p, hsa-miR-6809-3p, hsa-miR-6810-5p, hsa-miR-6812-5p, hsa-miR-6817-3p, hsa-miR-6818-3p, hsa-miR-6818-5p, hsa-miR-6819-5p, hsa-miR-6822-5p, hsa-miR-6828-3p, hsa-miR-6831-5p, hsa-miR-6832-3p, hsa-miR-6833-3p, hsa-miR-6835-3p, hsa-miR-6837-3p, hsa-miR-6842-5p, hsa-miR-6849-3p, hsa-miR-6852-5p, hsa-miR-6857-5p, hsa-miR-6859-3p, hsa-miR-6867-5p, hsa-miR-6871-5p, hsa-miR-6873-3p, hsa-miR-6875-3p, hsa-miR-6885-5p,
hsa-miR-6887-5p, hsa-miR-6893-3p, hsa-miR-6894-3p, hsa-miR-6895-3p, hsa-miR-7-1-3p, hsa-miR-7-2-3p, hsa-miR-708-5p, hsa-miR-7107-5p, hsa-miR-7108-3p, hsa-miR-711, hsa-miR-7110-3p, hsa-miR-7110-5p, hsa-miR-7113-5p, hsa-miR-7150, hsa-miR-7151-3p, hsa-miR-7157-3p, hsa-miR-7159-5p, hsa-miR-7160-3p, hsa-miR-764, hsa-miR-766-3p, hsa-miR-767-3p, hsa-miR-7703, hsa-miR-7974, hsa-miR-7977, hsa-miR-8059,
hsa-miR-8067, hsa-miR-8079, hsa-miR-8089, hsa-miR-8485, hsa-miR-877-5p, hsa-miR-892b, hsa-miR-9-5p, hsa-miR-922, hsa-miR-92a-1-5p, hsa-miR-92a-2-5p, hsa-miR-92a-3p, hsa-miR-92b-3p, hsa-miR-93-3p, hsa-miR-939-5p, hsa-miR-941, hsa-miR-942-5p, hsa-miR-98-3p, hsa-miR-98-5p, hsa-miR-99b-5p
